Organism: Bos taurus
Source: Gene Ontology annotations
Aspect: biological process
Evidence codes: IBA biological aspect of ancestor; IEA electronic annotation; ISS sequence or structural similarity

Genes annotated directly (2):
- BPIFA1 (BPI fold containing family A member 1): involved in, ISS; IBA; IEA
- LTF (lactotransferrin): involved in, ISS

GO term: negative regulation of single-species biofilm formation in or on host organism
Any process that stops, prevents or reduces the frequency, rate or extent of single-species biofilm formation in or on host organism.
Identifier: GO:1900229
Synonyms: down regulation of single-species biofilm formation in or on host organism; down-regulation of single-species biofilm formation in or on host organism; downregulation of single-species biofilm formation in or on host organism
Parent terms: is a negative regulation of single-species biofilm formation; is a regulation of single-species biofilm formation in or on host organism
Regulates: negatively regulates single-species biofilm formation in or on host organism
